GO term: epithelial tube formation
Species: Gallus gallus
Database: Gene Ontology annotations
Description: The developmental process pertaining to the initial formation of an epithelial tube.
Identifier: GO:0072175
Parent terms: is a tube formation; part of epithelial tube morphogenesis
Child terms with annotated genes: embryonic epithelial tube formation (29); otic vesicle formation (2); nephric duct formation (4)
Aspect: biological process
Evidence codes: ISS sequence or structural similarity

Genes annotated directly (1):
- PODXL (podocalyxin like): involved in, ISS

Further genes annotated to more specific terms (34):
A0A8V1A7R6, TCAP, NOG, LRP2, MTHFD1, RALA, PLXNB2, CDH7, BMP4, BMP7, GDNF, GATA3, IRX1, TRAF6, PHACTR4, GRHL3, PROX1, PTCH1, DEAF1, GREM1, KDM2B, SCRIB, MTHFD1L, BMP5, VASP,
A0A8V0XTP1, LOC107049953, TGFB2, OSR1, SIM1, IRX2, CDH2, PRICKLE1, LHX1
